negative regulation of complement activation
Gallus gallus, Gene Ontology annotations

Any process that stops, prevents, or reduces the frequency, rate or extent of complement activation.

Identifier: GO:0045916
Synonyms: down regulation of complement activation; down-regulation of complement activation; downregulation of complement activation; negative regulation of complement cascade
Parent terms: is a negative regulation of immune effector process; is a negative regulation of humoral immune response; is a regulation of complement activation
Regulates: negatively regulates complement activation
Child terms with annotated genes: negative regulation of complement activation, lectin pathway (1); negative regulation of activation of membrane attack complex (2); negative regulation of complement activation, alternative pathway (1)
Aspect: biological process
Evidence codes: IEA electronic annotation

Genes annotated directly (2):
- CD59 (CD59 molecule): involved in, IEA
- CLU (clusterin): involved in, IEA

Further genes annotated to more specific terms (2):
- A0A8V0YZH6
- SERPING1 (serpin family G member 1)
